negative regulation of protein phosphorylation
Sus scrofa, Gene Ontology annotations

Any process that stops, prevents or reduces the rate of addition of phosphate groups to amino acids within a protein.

Identifier: GO:0001933
Synonyms: down regulation of protein amino acid phosphorylation; down-regulation of protein amino acid phosphorylation; downregulation of protein amino acid phosphorylation; negative regulation of protein amino acid phosphorylation
Parent terms: is a regulation of protein phosphorylation; is a negative regulation of protein modification process; is a negative regulation of phosphorylation
Regulates: negatively regulates protein phosphorylation
Child terms with annotated genes: negative regulation of protein kinase activity (4); negative regulation of peptidyl-tyrosine phosphorylation (1)
Aspect: biological process
Evidence codes: ISS sequence or structural similarity

Genes annotated directly (1):
- PPIA (peptidylprolyl isomerase A): involved in, ISS

Further genes annotated to more specific terms (3):
AIDA ERRFI1 PRKAR2A
